# developmental and epileptic encephalopathy 56

Organism: Xenopus laevis
Source: Alliance of Genome Resources disease annotations
Evidence codes: IEA electronic annotation

A developmental and epileptic encephalopathy characterized by early-onset seizures in most patients, intellectual disability, and variable behavioral abnormalities that has material basis in heterozygous mutation in the YWHAG gene on chromosome 7q11.

Associated genes (2):
- ywhag.S (tyrosine 3-monooxygenase/tryptophan 5-monooxygenase activation protein gamma S homeolog): implicated via orthology, IEA based on YWHAG (Hsa)
- ywhag.L (tyrosine 3-monooxygenase/tryptophan 5-monooxygenase activation protein gamma L homeolog): implicated via orthology, IEA based on YWHAG (Hsa)

Identifier: DOID:0080282
Synonyms: DEE56; early infantile epileptic encephalopathy 56; EIEE56; YWHAG-RELATED CONDITION
Parent terms: is a early infantile epileptic encephalopathy; is a autosomal dominant disease; is a developmental and epileptic encephalopathy
